RUNX1 (mouse)
Mus musculus, Enrichr library TRANSFAC and JASPAR PWMs

Set type: genes with a predicted binding motif of a transcription factor near the promoter
Resource: http://jaspar.genereg.net/html/DOWNLOAD/

Genes (53):
- Cdk16 (cyclin dependent kinase 16)
- Ola1 (Obg-like ATPase 1)
- AI467606 (expressed sequence AI467606)
- Haus3 (HAUS augmin-like complex, subunit 3)
- Slc4a11 (solute carrier family 4, sodium bicarbonate transporter-like, member 11)
- Pacsin2 (protein kinase C and casein kinase substrate in neurons 2)
- Kcnk13 (potassium channel, subfamily K, member 13)
- Vamp7 (vesicle-associated membrane protein 7)
- Ccser2 (coiled-coil serine rich 2)
- Prss35 (serine protease 35)
- Snord116l2 (small nucleolar RNA, C/D box 116-like 2)
- Txn1 (thioredoxin 1)
- Mucl2 (mucin-like 2)
- Naa38 (N(alpha)-acetyltransferase 38, NatC auxiliary subunit)
- Ints9 (integrator complex subunit 9)
- Mir1902 (microRNA 1902)
- Def6 (differentially expressed in FDCP 6)
- 4930526I15Rik (RIKEN cDNA 4930526I15 gene)
- Plcxd2 (phosphatidylinositol-specific phospholipase C, X domain containing 2)
- Cimap1a (ciliary microtubule associated protein 1A)
- Morc1 (microrchidia 1)
- Gas2l1 (growth arrest-specific 2 like 1)
- Ccl28 (C-C motif chemokine ligand 28)
- Svs5 (seminal vesicle secretory protein 5)
- Muc5ac (mucin 5, subtypes A and C, tracheobronchial/gastric)
- ADSS
- 2810405F15Rik (RIKEN cDNA 2810405F15 gene)
- Ankrd16 (ankyrin repeat domain 16)
- Or11g7 (olfactory receptor family 11 subfamily G member 7)
- Atp6v0a2 (ATPase, H+ transporting, lysosomal V0 subunit A2)
- Alx4 (aristaless-like homeobox 4)
- Il22ra1 (interleukin 22 receptor, alpha 1)
- Dgkq (diacylglycerol kinase, theta)
- Rn4.5s (4.5S RNA)
- Snord116l1 (small nucleolar RNA, C/D box 116-like 1)
- Ube2n (ubiquitin-conjugating enzyme E2N)
- Rnf149 (ring finger protein 149)
- Prdm5 (PR domain containing 5)
- Myt1 (myelin transcription factor 1)
- Matn4 (matrilin 4)
- Them6 (thioesterase superfamily member 6)
- Rbm3 (RNA binding motif (RNP1, RRM) protein 3)
- Hsp90aa1 (heat shock protein 90, alpha (cytosolic), class A member 1)
- Zfp655 (zinc finger protein 655)
- Poc1a (POC1 centriolar protein A)
- Wrap53 (WD repeat containing, antisense to Trp53)
- Snord116 (small nucleolar RNA, C/D box 116 cluster)
- Slc24a5 (solute carrier family 24, member 5)
- Xtbd1 (XRN2 binding domain containing 1)
- Il25 (interleukin 25)
- Dpy30 (dpy-30, histone methyltransferase complex regulatory subunit)
- Rfx5 (regulatory factor X, 5 (influences HLA class II expression))
- Med14 (mediator complex subunit 14)
